Compounds and their targets, DGIdb
Organism: Homo sapiens
Each line gives the genes, then the name.

KCNJ1 (TTD) -> PMID26004420-Compound-WO2013062900A
KCNJ1 (TTD) -> PMID26004420-Compound-WO2013062900B
KCNJ1 (TTD) -> PMID26004420-Compound-WO2013062900C
KCNJ1 (TTD) -> PMID26004420-Compound-WO2014085210C
KCNJ1 (TTD) -> PMID26004420-Compound-WO2014099633E
KCNJ1 (TTD) -> PMID26004420-Compound-WO2014126944A
KCNJ1 (blocker; GuideToPharmacology) -> TERTIAPIN-Q
KCNJ1 (blocker; GuideToPharmacology) -> MK-8153
KCNJ10 (TTD) -> GLISOXEPIDE
KCNJ10 (TTD); ABCC8 (blocker; ChEMBL, TdgClinicalTrial); KCNJ11 (blocker; ChEMBL, TEND) -> MITIGLINIDE
KCNJ10 (blocker; GuideToPharmacology) -> VU0134992
KCNJ11 (PharmGKB) -> antiarrhythmics, class i and iii
KCNJ11 (blocker; ChEMBL); ABCC8 (blocker; ChEMBL) -> TOLBUTAMIDE SODIUM, STERILE
KCNJ3 (activator; GuideToPharmacology) -> VU0810464
KCNJ3 (activator; GuideToPharmacology) -> ML297
KCNJ4 (activator; GuideToPharmacology); ALOX5 (TTD) -> TENIDAP
KCNJ4 (blocker; GuideToPharmacology) -> PUTRESCINE
KCNJ5 (blocker; GuideToPharmacology) -> NIP-142
KCNJ5 (blocker; GuideToPharmacology); KCNJ3 (blocker; GuideToPharmacology) -> AZD2927
KCNJ8 (activator; GuideToPharmacology) -> CROMAKALIM
KCNK10 (activator; GuideToPharmacology); KCNK2 (activator; GuideToPharmacology) -> GI‐530159
KCNK2 (DTC) -> AG-30
KCNK2 (activator; GuideToPharmacology); KCNK10 (activator; GuideToPharmacology) -> BL-1249
KCNK3 (TTD) -> BAY-2253651a
KCNK3 (blocker; GuideToPharmacology) -> AVE1231
KCNK9 (blocker; ChEMBL); KCNK3 (blocker; ChEMBL) -> DOXAPRAM HYDROCHLORIDE
KCNMA1 (TTD) -> CROMOGLYCATE LISETIL HYDROCHLORIDE
KCNMA1 (activator; ChEMBL) -> BMS-223131
KCNMA1 (activator; GuideToPharmacology) -> NS11021
KCNMA1 (blocker; GuideToPharmacology) -> SLOTOXIN
KCNMA1 (blocker; GuideToPharmacology) -> IBERIOTOXIN
KCNMA1 (modulator; GuideToPharmacology) -> RIMTUZALCAP
KCNN1 (activator; GuideToPharmacology) -> SKA-20
KCNN1 (activator; GuideToPharmacology) -> CM-TPMF
KCNN1 (activator; GuideToPharmacology) -> GW542573X
KCNN1 (blocker; GuideToPharmacology) -> TAMAPIN
KCNN1 (blocker; GuideToPharmacology); KCNN2 (blocker; GuideToPharmacology) -> UCL1848
KCNN1 (blocker; GuideToPharmacology); KCNN3 (blocker; GuideToPharmacology); KCNN2 (blocker; GuideToPharmacology) -> LEIUROTOXIN I
KCNN1 (inhibitor; GuideToPharmacology) -> B-TPMF
KCNN1 (inhibitor; GuideToPharmacology); KCNN3 (inhibitor; GuideToPharmacology); KCNN2 (inhibitor; GuideToPharmacology) -> UCL1684
